Gigantism
Homo sapiens, Enrichr library Rare Diseases GeneRIF ARCHS4 Predictions

Set type: genes associated with a disease
Resource: https://www.ncbi.nlm.nih.gov/gene/about-generif

Genes (200):
PLCB3, TBC1D9B, NOTCH2, AP3D1, CNOT12, FLII, MAPKAPK2, LSS, ERF, ZC3H7B, KHNYN, LRP5, TMEM127, CHPF2, SNX33, TM9SF4, ATXN7L3, ORMDL3, CIC, HNRNPUL2-BSCL2, SCAF1, SH3BP5L, NOMO1, SLC38A10, RAD23B,
PRKCSH, ANO6, TGFBR2, LAMC1, SEC61A1, SNX9, GTF3C1, PIEZO1, MOGS, TMEM63B, PRPF8, FGFRL1, AOC3, OGDH, FURIN, GANAB, PCYT2, LASP1, ACIN1, INF2, CDC50A, CMTR1, SPTBN1, LAMP1, SLC12A4,
HNRNPL, ALDH4A1, LRP1, SUPT6H, CDC42BPB, RRBP1, INPPL1, GCN1, NID1, MGAT4B, LAMB1, ABL1, ACTN4, KIF1C, ACSS2, DLST, APLP2, MPRIP, TJP2, ATRN, FKBP10, PGAP6, NOMO2, UPF1, USP19,
PRKACA, PLOD1, ATP1A1, ACADVL, GBF1, OGFR, GPR107, FLNA, MYO1C, FAM168B, LAMB2, CARM1, RAPGEF1, TRIP10, SMG5, ARHGEF11, FZD4, CIDEC, CLUH, EXOC7, SLC4A2, SKI, SEPTIN9, NACC1, USP5,
NFE2L1, PLCG1, ANXA6, RAB35, IGF2R, SDF4, CTIF, FLNB, PRRC2A, DAPK3, SURF4, NUCB1, TRPC4AP, ARHGAP35, ACO1, ANAPC2, HTT, ILRUN, CRTAP, HIRA, ERGIC1, DAG1, TLN1, GALNT2, GAA,
PLXND1, PLEKHM2, CALR, GPD1, MAPKAP1, NIBAN2, CYB5R3, ZDHHC5, ISY1-RAB43, SBF1, TMBIM1, HDLBP, COPG1, MINK1, SLC39A7, RETSAT, PTPN23, SREBF2, SH3PXD2A, CD151, PXDC1, PNPLA2, GRINA, INTS1, PHRF1,
PLXNB2, TAOK2, TFE3, U2AF2, AKT1S1, NCOR2, TMEM184B, TRAF7, NOP9, NDST1, HUWE1, PPP1R12C, BAG6, SLC39A14, MYH9, SENP3, EIF4G1, ECE1, CLPTM1, DNAJC5, RAB5C, BOK, GNB1, ANKRD52, RAB11FIP5,
DVL3, IL13RA1, PNPLA6, APH1A, SEC16A, GNS, CENPB, CD81, AKT1, GPAM, SZRD1, MEGF8, GLUD1, CAPNS1, PC, PCNX3, CHMP4B, KDM5C, ADIPOR2, TRIP12, BLTP2, P4HB, NAGLU, PTPA, POR
